Organism: Danio rerio
Source: FishEnrichr library GO Biological Process 2018
Set type: genes annotated to a Gene Ontology biological process

Genes (17):
- plekhh1 (pleckstrin homology, MyTH4 and FERM domain containing H1)
- lef1 (lymphoid enhancer binding factor 1)
- nrarpb (NOTCH regulated ankyrin repeat protein b)
- ntn1a (netrin 1a)
- tars1 (threonyl-tRNA synthetase 1)
- unc5b (unc-5 netrin receptor B)
- nrarpa (NOTCH regulated ankyrin repeat protein a)
- vegfc (vascular endothelial growth factor c)
- dll4 (delta like canonical Notch ligand 4)
- sars1 (seryl-tRNA synthetase 1)
- igfbp7 (insulin like growth factor binding protein 7)
- spns2 (SPNS lysolipid transporter 2, sphingosine-1-phosphate)
- sema3ab (sema domain, immunoglobulin domain (Ig), short basic domain, secreted, (semaphorin) 3Ab)
- plxnd1 (plexin D1)
- hs6st2 (heparan sulfate 6-O-sulfotransferase 2)
- vegfaa (vascular endothelial growth factor Aa)
- tnnt2a (troponin T type 2a (cardiac))

Gene set: branching involved in blood vessel morphogenesis (GO:0001569)
